Organism: Mus musculus
Source: Enrichr library Tabula Muris
Set type: marker genes of a cell type
Resource: https://tabula-muris.ds.czbiohub.org/

Genes (69):
- Aif1 (allograft inflammatory factor 1)
- Amz1 (archaelysin family metallopeptidase 1)
- Apbb1ip (amyloid beta precursor protein binding family B member 1 interacting protein)
- Arhgap15 (Rho GTPase activating protein 15)
- Arhgap25 (Rho GTPase activating protein 25)
- Arhgap30 (Rho GTPase activating protein 30)
- Ccl3 (C-C motif chemokine ligand 3)
- Ccl4 (C-C motif chemokine ligand 4)
- Ccr2 (C-C motif chemokine receptor 2)
- Cd300a (CD300A molecule)
- Cd300ld (CD300 molecule like family member d)
- Cd48 (CD48 antigen)
- Cd52 (CD52 antigen)
- Cd84 (CD84 antigen)
- Cd86 (CD86 antigen)
- Clec7a (C-type lectin domain family 7, member a)
- Csf2rb (colony stimulating factor 2 receptor, beta, low-affinity (granulocyte-macrophage))
- Cybb (cytochrome b-245, beta polypeptide)
- Cyth4 (cytohesin 4)
- Dock2 (dedicator of cyto-kinesis 2)
- Fcgr2b (Fc receptor, IgG, low affinity IIb)
- Gpr65 (G-protein coupled receptor 65)
- Gpsm3 (G-protein signalling modulator 3 (AGS3-like, C. elegans))
- Hck (Hck proto-oncogene, Src family tyrosine kinase)
- Hcls1 (hematopoietic cell specific Lyn substrate 1)
- Ikzf1 (IKAROS family zinc finger 1)
- Il10ra (interleukin 10 receptor, alpha)
- Il1b (interleukin 1 beta)
- Inpp5d (inositol polyphosphate-5-phosphatase D)
- Irf5 (interferon regulatory factor 5)
- Itgax (integrin alpha X)
- Lcp2 (lymphocyte cytosolic protein 2)
- Lilrb4a (leukocyte immunoglobulin-like receptor, subfamily B, member 4A)
- Lpxn (leupaxin)
- Lrrc25 (leucine rich repeat containing 25)
- Ly86 (lymphocyte antigen 86)
- Mpeg1 (macrophage expressed gene 1)
- Ms4a7 (membrane-spanning 4-domains, subfamily A, member 7)
- Myo1f (myosin IF)
- Ncf1 (neutrophil cytosolic factor 1)
- Ncf2 (neutrophil cytosolic factor 2)
- Ncf4 (neutrophil cytosolic factor 4)
- Nckap1l (NCK associated protein 1 like)
- Nfam1 (Nfat activating molecule with ITAM motif 1)
- Pirb (paired Ig-like receptor B)
- Pla2g7 (phospholipase A2, group VII (platelet-activating factor acetylhydrolase, plasma))
- Plcb2 (phospholipase C, beta 2)
- Pld4 (phospholipase D family member 4)
- Pmaip1 (phorbol-12-myristate-13-acetate-induced protein 1)
- Pou2f2 (POU domain, class 2, transcription factor 2)
- Ppp1r18 (protein phosphatase 1, regulatory subunit 18)
- Ptpn22 (protein tyrosine phosphatase, non-receptor type 22 (lymphoid))
- Ptprc (protein tyrosine phosphatase receptor type C)
- Ptpro (protein tyrosine phosphatase receptor type O)
- Rgs1 (regulator of G-protein signaling 1)
- Rgs10 (regulator of G-protein signalling 10)
- Runx1 (runt related transcription factor 1)
- Runx3 (runt related transcription factor 3)
- Sla (src-like adaptor)
- Slamf7 (SLAM family member 7)
- Slamf9 (SLAM family member 9)
- Slc11a1 (solute carrier family 11 (proton-coupled divalent metal ion transporters), member 1)
- Slc15a3 (solute carrier family 15, member 3)
- Lat2 (linker for activation of T cells family, member 2)
- Syk (spleen tyrosine kinase)
- Tifab (TRAF-interacting protein with forkhead-associated domain, family member B)
- Tnfaip8l2 (tumor necrosis factor, alpha-induced protein 8-like 2)
- Vav1 (vav guanine nucleotide exchange factor 1)
- Was (Wiskott-Aldrich syndrome)

Set: Leukocyte Pancreas CL:0000738
